Organism: Homo sapiens
Source: miEAA, GO Annotations indirect mature

microRNAs (503):
hsa-let-7a-5p, hsa-let-7b-5p, hsa-let-7c-5p, hsa-let-7d-5p, hsa-let-7e-5p, hsa-let-7f-5p, hsa-let-7g-5p, hsa-let-7i-5p, hsa-miR-1-3p, hsa-miR-101-3p, hsa-miR-101-5p, hsa-miR-106a-5p, hsa-miR-106b-5p, hsa-miR-1178-5p, hsa-miR-1207-5p, hsa-miR-122-5p, hsa-miR-1224-3p, hsa-miR-1226-3p, hsa-miR-124-3p, hsa-miR-1247-3p, hsa-miR-1252-5p, hsa-miR-125a-5p, hsa-miR-125b-5p, hsa-miR-1260a, hsa-miR-1260b,
hsa-miR-1276, hsa-miR-1277-5p, hsa-miR-129-5p, hsa-miR-1291, hsa-miR-1293, hsa-miR-1304-3p, hsa-miR-1305, hsa-miR-1307-3p, hsa-miR-1323, hsa-miR-1343-5p, hsa-miR-135a-5p, hsa-miR-136-5p, hsa-miR-139-3p, hsa-miR-142-3p, hsa-miR-142-5p, hsa-miR-143-3p, hsa-miR-143-5p, hsa-miR-144-3p, hsa-miR-145-5p, hsa-miR-1468-3p, hsa-miR-146a-3p, hsa-miR-146a-5p, hsa-miR-146b-3p, hsa-miR-148a-5p, hsa-miR-149-3p,
hsa-miR-149-5p, hsa-miR-155-5p, hsa-miR-15a-5p, hsa-miR-15b-5p, hsa-miR-16-1-3p, hsa-miR-16-5p, hsa-miR-17-5p, hsa-miR-1825, hsa-miR-1827, hsa-miR-183-3p, hsa-miR-184, hsa-miR-186-5p, hsa-miR-18a-3p, hsa-miR-1909-3p, hsa-miR-190a-3p, hsa-miR-1910-3p, hsa-miR-192-5p, hsa-miR-194-5p, hsa-miR-195-5p, hsa-miR-197-3p, hsa-miR-199a-3p, hsa-miR-199b-3p, hsa-miR-19a-3p, hsa-miR-19b-3p, hsa-miR-203a-3p,
hsa-miR-204-5p, hsa-miR-208a-5p, hsa-miR-208b-5p, hsa-miR-20a-5p, hsa-miR-20b-5p, hsa-miR-2110, hsa-miR-2115-3p, hsa-miR-2115-5p, hsa-miR-214-3p, hsa-miR-215-5p, hsa-miR-216a-5p, hsa-miR-218-5p, hsa-miR-219b-3p, hsa-miR-221-3p, hsa-miR-224-3p, hsa-miR-224-5p, hsa-miR-2276-3p, hsa-miR-23a-5p, hsa-miR-23b-5p, hsa-miR-24-3p, hsa-miR-2467-3p, hsa-miR-26b-5p, hsa-miR-29a-3p, hsa-miR-29b-3p, hsa-miR-29c-3p,
hsa-miR-300, hsa-miR-302f, hsa-miR-30c-5p, hsa-miR-30d-5p, hsa-miR-3122, hsa-miR-3125, hsa-miR-3129-5p, hsa-miR-3130-5p, hsa-miR-3135b, hsa-miR-3136-3p, hsa-miR-3140-3p, hsa-miR-3149, hsa-miR-3150a-3p, hsa-miR-3152-3p, hsa-miR-3153, hsa-miR-3171, hsa-miR-3173-5p, hsa-miR-3175, hsa-miR-3179, hsa-miR-3183, hsa-miR-3185, hsa-miR-3194-3p, hsa-miR-32-3p, hsa-miR-3202, hsa-miR-320a-3p,
hsa-miR-320e, hsa-miR-324-5p, hsa-miR-325, hsa-miR-335-3p, hsa-miR-335-5p, hsa-miR-340-5p, hsa-miR-342-5p, hsa-miR-34a-5p, hsa-miR-3606-3p, hsa-miR-3609, hsa-miR-361-5p, hsa-miR-3612, hsa-miR-3622b-5p, hsa-miR-363-5p, hsa-miR-3652, hsa-miR-3659, hsa-miR-365a-3p, hsa-miR-365b-3p, hsa-miR-3665, hsa-miR-3668, hsa-miR-3675-3p, hsa-miR-3680-3p, hsa-miR-3686, hsa-miR-3689d, hsa-miR-369-3p,
hsa-miR-3691-3p, hsa-miR-370-3p, hsa-miR-374a-3p, hsa-miR-374a-5p, hsa-miR-374b-5p, hsa-miR-374c-5p, hsa-miR-375-3p, hsa-miR-377-5p, hsa-miR-378a-3p, hsa-miR-381-3p, hsa-miR-3913-5p, hsa-miR-3916, hsa-miR-3923, hsa-miR-3927-3p, hsa-miR-3934-3p, hsa-miR-3934-5p, hsa-miR-3973, hsa-miR-409-3p, hsa-miR-409-5p, hsa-miR-410-3p, hsa-miR-421, hsa-miR-424-5p, hsa-miR-425-3p, hsa-miR-425-5p, hsa-miR-4257,
hsa-miR-4260, hsa-miR-4269, hsa-miR-4279, hsa-miR-4284, hsa-miR-4311, hsa-miR-4318, hsa-miR-4328, hsa-miR-4422, hsa-miR-4430, hsa-miR-4432, hsa-miR-4434, hsa-miR-4436a, hsa-miR-4446-5p, hsa-miR-4451, hsa-miR-4458, hsa-miR-4469, hsa-miR-4477a, hsa-miR-4482-5p, hsa-miR-4483, hsa-miR-4500, hsa-miR-4503, hsa-miR-4505, hsa-miR-450a-1-3p, hsa-miR-450a-2-3p, hsa-miR-450b-3p,
hsa-miR-450b-5p, hsa-miR-4516, hsa-miR-451b, hsa-miR-452-3p, hsa-miR-4531, hsa-miR-4533, hsa-miR-4534, hsa-miR-455-3p, hsa-miR-4635, hsa-miR-4638-5p, hsa-miR-4640-5p, hsa-miR-4645-5p, hsa-miR-4651, hsa-miR-4655-3p, hsa-miR-4661-3p, hsa-miR-4662a-5p, hsa-miR-4664-5p, hsa-miR-4670-3p, hsa-miR-4673, hsa-miR-4684-5p, hsa-miR-4690-5p, hsa-miR-4693-5p, hsa-miR-4694-5p, hsa-miR-4696, hsa-miR-4709-3p,
hsa-miR-4713-3p, hsa-miR-4714-5p, hsa-miR-4716-3p, hsa-miR-4720-3p, hsa-miR-4721, hsa-miR-4722-5p, hsa-miR-4723-3p, hsa-miR-4723-5p, hsa-miR-4726-5p, hsa-miR-4727-5p, hsa-miR-4728-5p, hsa-miR-4729, hsa-miR-4731-5p, hsa-miR-4736, hsa-miR-4743-5p, hsa-miR-4747-5p, hsa-miR-4755-3p, hsa-miR-4763-3p, hsa-miR-4768-3p, hsa-miR-4769-3p, hsa-miR-4770, hsa-miR-4774-5p, hsa-miR-4775, hsa-miR-4777-3p, hsa-miR-4779,
hsa-miR-4793-3p, hsa-miR-4796-3p, hsa-miR-483-3p, hsa-miR-488-3p, hsa-miR-494-3p, hsa-miR-497-3p, hsa-miR-497-5p, hsa-miR-5000-3p, hsa-miR-5001-3p, hsa-miR-5006-5p, hsa-miR-500b-3p, hsa-miR-5010-3p, hsa-miR-5011-5p, hsa-miR-504-3p, hsa-miR-505-3p, hsa-miR-507, hsa-miR-508-5p, hsa-miR-5088-5p, hsa-miR-509-3p, hsa-miR-510-3p, hsa-miR-512-3p, hsa-miR-513a-3p, hsa-miR-513c-3p, hsa-miR-516a-3p, hsa-miR-516b-3p,
hsa-miR-518a-5p, hsa-miR-5196-5p, hsa-miR-519a-3p, hsa-miR-519b-3p, hsa-miR-519c-3p, hsa-miR-519d-3p, hsa-miR-520d-5p, hsa-miR-522-3p, hsa-miR-524-5p, hsa-miR-526b-3p, hsa-miR-526b-5p, hsa-miR-527, hsa-miR-539-5p, hsa-miR-542-3p, hsa-miR-545-3p, hsa-miR-548a-5p, hsa-miR-548aa, hsa-miR-548ab, hsa-miR-548ac, hsa-miR-548ad-5p, hsa-miR-548ae-3p, hsa-miR-548ae-5p, hsa-miR-548ah-3p, hsa-miR-548ah-5p, hsa-miR-548aj-3p,
hsa-miR-548aj-5p, hsa-miR-548ak, hsa-miR-548am-3p, hsa-miR-548am-5p, hsa-miR-548ap-3p, hsa-miR-548ap-5p, hsa-miR-548aq-3p, hsa-miR-548aq-5p, hsa-miR-548ar-5p, hsa-miR-548as-3p, hsa-miR-548as-5p, hsa-miR-548at-5p, hsa-miR-548au-5p, hsa-miR-548aw, hsa-miR-548ay-5p, hsa-miR-548az-5p, hsa-miR-548b-5p, hsa-miR-548bb-3p, hsa-miR-548bb-5p, hsa-miR-548c-3p, hsa-miR-548c-5p, hsa-miR-548d-3p, hsa-miR-548d-5p, hsa-miR-548f-5p, hsa-miR-548g-5p,
hsa-miR-548h-3p, hsa-miR-548h-5p, hsa-miR-548i, hsa-miR-548j-3p, hsa-miR-548j-5p, hsa-miR-548n, hsa-miR-548o-3p, hsa-miR-548o-5p, hsa-miR-548t-3p, hsa-miR-548t-5p, hsa-miR-548w, hsa-miR-548x-3p, hsa-miR-548x-5p, hsa-miR-548y, hsa-miR-548z, hsa-miR-550b-3p, hsa-miR-557, hsa-miR-5572, hsa-miR-5580-5p, hsa-miR-5584-3p, hsa-miR-5586-5p, hsa-miR-5587-5p, hsa-miR-5589-5p, hsa-miR-559, hsa-miR-568,
hsa-miR-5680, hsa-miR-5681a, hsa-miR-5689, hsa-miR-5692a, hsa-miR-5692b, hsa-miR-5692c, hsa-miR-5693, hsa-miR-5698, hsa-miR-5699-5p, hsa-miR-570-3p, hsa-miR-5700, hsa-miR-5703, hsa-miR-574-3p, hsa-miR-576-5p, hsa-miR-578, hsa-miR-5787, hsa-miR-582-5p, hsa-miR-583, hsa-miR-586, hsa-miR-590-3p, hsa-miR-593-5p, hsa-miR-607, hsa-miR-6075, hsa-miR-6079, hsa-miR-608,
hsa-miR-6083, hsa-miR-6086, hsa-miR-6088, hsa-miR-6089, hsa-miR-6124, hsa-miR-6126, hsa-miR-6132, hsa-miR-619-3p, hsa-miR-619-5p, hsa-miR-624-3p, hsa-miR-625-5p, hsa-miR-630, hsa-miR-638, hsa-miR-6499-3p, hsa-miR-650, hsa-miR-6501-3p, hsa-miR-6504-3p, hsa-miR-6506-5p, hsa-miR-6507-3p, hsa-miR-6507-5p, hsa-miR-651-3p, hsa-miR-6511a-5p, hsa-miR-6512-3p, hsa-miR-6513-3p, hsa-miR-6513-5p,
hsa-miR-6516-5p, hsa-miR-652-3p, hsa-miR-655-3p, hsa-miR-656-3p, hsa-miR-665, hsa-miR-6715b-3p, hsa-miR-6715b-5p, hsa-miR-6720-5p, hsa-miR-6722-3p, hsa-miR-6730-5p, hsa-miR-6732-5p, hsa-miR-6733-5p, hsa-miR-6737-5p, hsa-miR-6739-5p, hsa-miR-6741-3p, hsa-miR-6742-3p, hsa-miR-6745, hsa-miR-6747-5p, hsa-miR-6752-5p, hsa-miR-6756-5p, hsa-miR-6758-5p, hsa-miR-6763-5p, hsa-miR-6766-5p, hsa-miR-6769b-3p, hsa-miR-6771-3p,
hsa-miR-6775-3p, hsa-miR-6776-5p, hsa-miR-6778-3p, hsa-miR-6785-5p, hsa-miR-6791-3p, hsa-miR-6792-5p, hsa-miR-6794-5p, hsa-miR-6796-3p, hsa-miR-6799-3p, hsa-miR-6799-5p, hsa-miR-6803-3p, hsa-miR-6807-5p, hsa-miR-6808-5p, hsa-miR-6810-5p, hsa-miR-6812-5p, hsa-miR-6814-5p, hsa-miR-6817-5p, hsa-miR-6819-5p, hsa-miR-6821-3p, hsa-miR-6825-5p, hsa-miR-6826-3p, hsa-miR-6829-3p, hsa-miR-6831-5p, hsa-miR-6832-5p, hsa-miR-6835-3p,
hsa-miR-6836-3p, hsa-miR-6836-5p, hsa-miR-6838-3p, hsa-miR-6838-5p, hsa-miR-6840-3p, hsa-miR-6842-5p, hsa-miR-6844, hsa-miR-6849-3p, hsa-miR-6851-5p, hsa-miR-6856-5p, hsa-miR-6857-5p, hsa-miR-6859-5p, hsa-miR-6864-5p, hsa-miR-6865-3p, hsa-miR-6870-5p, hsa-miR-6880-5p, hsa-miR-6883-5p, hsa-miR-6890-3p, hsa-miR-6892-3p, hsa-miR-6893-5p, hsa-miR-6894-5p, hsa-miR-6895-5p, hsa-miR-7-5p, hsa-miR-7106-3p, hsa-miR-7110-5p,
hsa-miR-7111-5p, hsa-miR-7150, hsa-miR-7154-3p, hsa-miR-7155-3p, hsa-miR-7155-5p, hsa-miR-7162-5p, hsa-miR-744-5p, hsa-miR-765, hsa-miR-766-3p, hsa-miR-766-5p, hsa-miR-767-3p, hsa-miR-769-3p, hsa-miR-7703, hsa-miR-7847-3p, hsa-miR-7851-3p, hsa-miR-8057, hsa-miR-8066, hsa-miR-8485, hsa-miR-874-5p, hsa-miR-877-3p, hsa-miR-885-5p, hsa-miR-892a, hsa-miR-92a-3p, hsa-miR-93-5p, hsa-miR-936,
hsa-miR-939-5p, hsa-miR-940, hsa-miR-98-5p

microRNA set: positive regulation of cell-substrate adhesion (GO:0010811)
